Organism: Mus musculus
Source: Mouse Genome Informatics, Mammalian Phenotype annotations of single-gene genotypes

Genes whose perturbation gives this phenotype (1):
- Mfap2 (microfibrillar-associated protein 2): Mfap2<tm1a(KOMP)Wtsi>/Mfap2<tm1a(KOMP)Wtsi> PMID:27445989

Further genes annotated to more specific terms (5):
- Bmncr (bone marrow associated noncoding RNA)
- Clstn3 (calsyntenin 3)
- Il11 (interleukin 11)
- Ppard (peroxisome proliferator activator receptor delta)
- Zfp467 (zinc finger protein 467)

Phenotype: abnormal bone marrow adipose tissue morphology
any structural anomaly of the functionally distinct adipose depot that is located within the skeleton and has the potential to exert both local and systemic effects on metabolic homeostasis, skeletal remodeling, hematopoiesis, and the development of bone metastases
Identifier: MP:0030007
Synonyms: abnormal marrow adipose tissue morphology; abnormal MAT morphology
Parent terms: is a abnormal adipose tissue morphology; is a abnormal bone marrow morphology
Child terms with annotated genes: abnormal bone marrow adipose tissue amount (6)
